Organism: Mus musculus
Source: Enrichr library SILAC Phosphoproteomics
Set type: proteins whose phosphorylation changes after a perturbation
Resource: http://amp.pharm.mssm.edu/lib/keacommandline.jsp

Genes (83):
Abl2, Acly, Aff1, Aff4, Ap2m1, Apobec1, Arfgef2, Atxn2l, Azi2, Bmp2k, Btk, CDC2, Cdc42bpb, Cdk10, Cdk12, Cdk13, Cdk16, Cdk5, Cldn11, Clk1, Clk2, Csf1r, Edc4, Eps15l1, Fer,
Fes, Fgr, Gak, Gemin4, Gemin7, Gfpt1, Gys1, Ikbkb, Incenp, KIAA0528, Kif18b, Lpxn, Map3k1, Map3k11, Map3k20, Map4k1, Mark3, Mavs, Med13l, Melk, Mllt1, Mob1b, Mon2, Nek2, Nuak2,
Pak4, Pag1, Parvb, Pdxdc1, Peg12, Pgrmc2, Pik3c2a, Pip5k1b, Pkn1, Pml, Prkaca, Prkacb, Prkce, Prkch, Prkd3, Ptk2b, Ptpn12, Ralgapa1, Rbm25, SFRS10, Slc16a1, Slc35h1, Stx4a, Tbk1, Tlk1,
Tlk2, Tmem115, Tmem94, Tnk2, Ttk, Txlna, Ubap2l, Vps51

Set: down HS 10min LPS vs ctrl RAW264.7 macrophage (Mouse) [20222745]
Study: PMID:20222745
